Organism: Homo sapiens
Source: DSigDB
Evidence: text mining of abstracts

Genes named with it (4):
- ACE (angiotensin I converting enzyme): PMID 20665391, 24322273, 23479950, 21141059, 24124650, 24751456
- CYREN (cell cycle regulator of NHEJ): PMID 22037934, 21826784, 24724398, 21049467, 24751456, 19603148
- ETFB (electron transfer flavoprotein subunit beta): PMID 24596177, 25043194, 24711085, 20411805, 23638229
- F3 (coagulation factor III, tissue factor): PMID 23764439, 22044540, 22616033, 19917753, 21554205, 24440358

Compound: GALLIUM
